Organism: Saccharomyces cerevisiae S288C
Source: Alliance of Genome Resources disease annotations
Evidence codes: IEA electronic annotation

Associated genes (1):
- RPC40 (DNA-directed RNA polymerase core subunit RPC40): implicated via orthology, IEA based on POLR1C (Hsa)

Disease: hypomyelinating leukodystrophy 11
A hypomyelinating leukodystrophy characterized by autosomal recessive inheritance of delayed psychomotor development and other neurologic features associated with hypomyelination that has material basis in homozygous or compound heterozygous mutation in the POLR1C gene on chromosome 6p21.
Identifier: DOID:0060792
Synonyms: 4H leukodystrophy 3; HLD11
Parent terms: is a autosomal recessive disease; is a hypomyelinating leukodystrophy
